SOX2-30713093-EPITHELIAL-HUMAN-TONGUE-SCC
Homo sapiens, Harmonizome dataset ChEA Transcription Factor Targets 2022

Study: PMID:30713093
Set type: transcription factor
Association: target gene-transcription factor associations from low-throughput or high-throughput transcription factor functional studies
Measurement: association by data aggregation

Genes (932):
ITGB4, ABR, CEP41, HSPH1, PTPA, RIMBP2, NSUN3, GLI3, APEX1, CUL4B, OGFOD2, SLC33A1, FOXO3, EIF2B5, VSNL1, TRIP4, WDFY2, BTN2A1, SLC47A2, ADAM28, MRPL3, KRT86, SHC3, SCNM1, DSG3,
GAL3ST4, BMS1, SERPINB13, ATF6, ACIN1, SCGB1C1, ALG14, TMEM69, DDX3X, CYTH1, GPX2, NDUFB5, RPS26, HDAC9, DGLUCY, ANK3, NCBP1, CCNB1IP1, RPS27A, S100A13, TBX3, C1D, CIMAP1C, ENY2, NAV2,
ST6GALNAC1, NECTIN4, DRC9, SH3RF2, OGN, TARS1, ZNF335, MOBP, TCF7L2, NOP58, HLA-DOB, ABLIM1, GABPB1, VIPAS39, ZNF217, MED20, FOXK2, TK1, GLRA1, TBP, SNRNP27, RUVBL1, CSTF1, ACSS1, CNTN4,
LYRM1, TMEM168, NCKAP5, LTA4H, ERAL1, CFAP20, TLE1, BPGM, CACNA1A, GABARAP, SRSF1, METTL3, COA6, RTTN, PLEKHG6, PEX13, SNRPB2, BAZ2A, AQR, PPP1R11, GCDH, DAPP1, CEACAM19, RPL10, NME1,
SPATA12, NDST1, POLR2A, TMPRSS4, CBX5, MYNN, ADH7, SDR39U1, DUSP6, DCPH1, OSGEPL1, SSH2, RUNX1, MRPL1, COL4A6, CCDC174, RIOK2, WFDC5, ANKS6, TAF6, MTBP, CD59, PSMB7, ZNF207, TMEM154,
WDR5B, NPY4R, SLC25A25, ID1, CSTF2, SHC1, ADGRG1, LCN2, KRT5, CALCRL, H2AC13, PRMT5, MATN2, GNL1, KIAA0040, RAP1A, GGPS1, WDR89, PRIM2, EIF3F, RPL37, FKBP14, ANXA2, ANKRD65, FMN1,
SNRPE, TNFRSF25, INHBA, TGM1, CLDN25, H3C1, H3-3A, APOL2, AP2A1, MYOM2, FOXP2, RAMAC, NBR1, ITGAM, MYL6, KDM3A, SLC35B1, NUP155, MEIS2, HSP90AB1, RABGAP1L, BLZF1, EDAR, HNRNPUL1, BCL6,
DNMBP, TM9SF4, LTBP1, LOC391322, TTC32, MRPS9, INO80B, VDAC2, PAXBP1, PIF1, PPFIBP2, MRPS14, WDR36, ZMYND8, MED18, AGR2, RBM23, DYNC1I2, RPL26, MAPK10, PLA2G4E, PAK1IP1, RDH11, HSPA4L, GORAB,
USE1, NUDT5, CEP63, RBBP5, PHIP, H2AC6, KNTC1, H2AZ2, RBM4, CEP95, LAMB3, BET1, SMC3, RIPOR3, PYCR2, P2RX7, STPG1, DDX17, HOXC10, PRR11, PRKCSH, TANC1, DUSP19, KRT17, ENKUR,
MBIP, COPS7A, ESYT2, DDX27, AJUBA, GPANK1, MDC1, ERCC6L2, KCNK10, HOXA9, SF3B3, RPL41, SH3BGRL3, ZNF143, RPL23A, CHD2, PRDM1, UBE2B, FANCM, KLHDC9, COPS4, TRMO, MSANTD4, MPZL2, EHF,
HMGCR, HMGN4, COL17A1, ST3GAL4, CSTF2T, RASSF9, PIH1D2, RBM25, DHRS3, TNC, H1-2, KRIT1, PUM1, SMARCE1, SETDB1, PNRC1, LTBP2, GAS1, ZFHX2, ALDH7A1, TNRC18P2, ANAPC15, SRFBP1, CHRNA9, P2RY6,
CDC5L, KIF15, SHROOM2, INTS12, TRIB1, APTX, PBXIP1, ACOT7, SLC2A2, KIF2C, ZNF506, ZC3HC1, SLFN12, DPAGT1, SLC25A11, EIF4E, KRT6A, ZNF608, PPP1R10, RNF121, COPZ1, H1-5, GATB, EPC1, NCOA7,
ZFAND3, RPS3A, SACK1A, TYSND1, LARS1, POU2F1, PERP, PPP1R9B, RAPGEF5, ZKSCAN3, ZSCAN2, USP40, NSRP1, ZSCAN12, PIGB, KRR1, PBLD, EDN1, TIMM22, WDR12, LSM5, GJB3, TINAGL1, POLG, FERMT1,
MBNL2, BFSP1, RNF5, MCM2, GNAL, RAD51AP1, VTA1, RBM39, RASGRP3, KLHL20, H2BC5, NDUFS2, ZNF684, HYPK, UBE2T, AP2B1, IPPK, PARD3, TSPAN31, CEP162, PLEKHG1, ALOXE3, HABP2, PSMA1, CTTNBP2NL,
RASAL2, AOPEP, STAT6, ISL2, TRAPPC6B, TLN2, MYOF, RPL9, TSFM, GOLGB1, TPD52L1, PRPF31, MYMK, PALMD, NF2, STK40, PHACTR4, KLF7, ZBED5, RPL5, ARHGAP18, TOMM40L, RCOR1, WDR74, MRPS28,
CENPL, TSPAN14, SFR1, RHOBTB2, EMP1, PLXDC1, NCOR2, SLC25A37, CWF19L1, IFT70A, USPL1, SYNCRIP, ATXN7L3B, RETSAT, ZNF408, TACC1, BCL11A, PCNP, CCNG2, KRABD3, ZNF484, PTPRR, TTC14, HNRNPA1L2, H2BC17,
RBM8A, NGDN, CENPW, CRTC1, RND3, DCTN4, RRP15, PHF12, NREP, TPR, INTS9, MRPS27, HNRNPA1, HEXIM1, DUSP10, KHDC1, DNTTIP2, WDR81, HMG20A, CSDE1, PAFAH2, KCNMA1, MRPL42, IGF2BP1, TIMM10,
ILF2, MBNL1, XXYLT1, NUMA1, TEAD1, TRIM22, FUZ, IL23A, TATDN1, MTF2, USP54, TMEM101, UBB, MYLK, RPL17, CLPB, IFT56, STT3A, MRPL53, DACT2, IL38, NRARP, ANXA11, RPL24, IKBKE,
SLC25A45, ANKRD22, TRIM7, TENM3, KRT80, INTS2, MPZL3, IGSF9, LYPD6, ZNF195, MXI1, KIAA1217, SOST, TRIM29, CCT6B, ZNF462, RAPGEFL1, LAMTOR2, NOL8, CREM, TRIM5, AHNAK, SLC39A9, TMUB2, ATP6V0A1,
KIF20A, PRND, RLIM, MAP1LC3B2, TNFSF10, NDUFS5, TMSB4X, CALHM5, CLASP1, GSDMC, TMEM221, MRPL24, FOSB, IFRD1, EXT1, RBMX, PPIP5K2, C1RL, ZNF165, TBCC, LSM8, ZNF184, PMVK, PPARGC1B, SRSF7,
PCSK5, HIGD2A, GREB1, FGF1, ZBTB6, FRMD6, ATG16L2, ADIG, RPL32, HNRNPC, UBR4, RBM41, LTB4R2, JMJD1C, ITPR2, CIAO2A, SMUG1, EFCAB7, SFT2D2, KCNJ15, BRD2, ACKR3, PPT2, SYNPO, PER1,
POLR2M, ITFG2, ITGB8, ABHD16A, LRIG2, SF3B5, RAD18, GSTA4, SERPIND1, WDPCP, WDR75, H2AC8, XRCC5, S100A2, RFFL, KDM2A, FLAD1, PPP2R5C, WDR83OS, COPS2, MAP3K13, ZBTB40, ZNF782, FZD1, EPB41,
ALG10B, CWC25, ALG10, LMAN2, CARD6, SLFN5, DNER, MRPS21, PPFIBP1, GTF2H4, NLRP1, ADPRHL1, ISY1, HCRT, CD82, MMACHC, MPZL1, PCSK1, USP5, PAN2, RPL6, TCIM, VPS50, GRHL2, TM4SF1,
DLX5, RNF181, ARID5A, NDUFAF1, MRPS23, THAP2, CSTA, TRIO, COL5A2, CEMIP, GLRX, MRPS12, CCDC117, CHD8, NVL, KSR1, ZNF189, SLC20A2, OGA, ATP2C1, FCF1, NEDD9, CEP44, GBP6, PNN,
TTC27, LASP1, SPRED1, TRIM16, MGAT5, TXNRD2, SH3BP4, PRCC, ERGIC2, TGIF1, LGALSL, PROCR, EMC4, SOSTDC1, MARCKS, AFF1, HSPA1B, JMJD7, H4C9, CMIP, ZNF562, CELF3, DCLRE1A, TAFA2, AAR2,
MRPL30, SACK1B, CELA3B, POLB, CASP8, MAGOHB, PPME1, ZNF524, IFT80, LAMA3, STYK1, ORC4, CCDC88A, OCIAD1, RPL11, PPIL3, TAGLN2, GPR19, ARHGAP32, FGF7, EXOSC2, DHX8, EGFR, ZNF37A, TMED1,
CTH, ZNF572, HBP1, CMSS1, NWD1, IWS1, CDC14A, HMGB1, VPS51, SASS6, PRXL2A, RERE, ZKSCAN4, MLEC, PTMA, MNAT1, UBE2D3, GTSF1L, PLXNA4, EMG1, FMC1-LUC7L2, SEC16B, CCDC152, ESRP1, PCDHGB1,
CHIT1, AGBL5, AASDH, IFT122, RPS11, BAZ2B, SLC7A8, PKNOX2, MED22, ZMPSTE24, UTP25, PSMA5, BCL9L, SART3, LPXN, BCHE, PLAT, TRAK1, LRRC23, UBXN8, ASB9, TTI2, KCNAB1, RFX7, SMAD3,
TP63, OGT, LSG1, KRT8, NUFIP2, SPA17, SLX4IP, ATF4, ZWILCH, ZNF20, TRMT1, TBCK, TRMT10A, ZFYVE26, MYL12A, ZNF426, ZFP36L1, NFIX, FETUB, RAP2B, LAMTOR1, FUBP1, SLC37A2, MGST2, UFD1,
FKBPL, ARMCX5, RNF20, RNF216, ANXA2R, ZNF503, ZCCHC8, ACVR1, POLR1A, CEP290, ARAP1, GJB5, LEMD2, ITPR1, RPL22L1, MYO10, GTF3C5, ANAPC5, KLK9, COX7A2, GAPDH, PSMB1, TUFT1, PROX1, BCAR3,
VAV3, KRT15, LMNA, ATP2B4, ARID5B, HSD17B11, ECM2, IPO4, PTCHD4, EIF4A2, SPRED2, TYW2, CCDC43, RPL27, EIF3E, CLDN12, CD86, CUEDC1, CCDC159, CLTC, IFI27, CBR4, TNFAIP8, ERCC1, KRT14,
SLC52A3, SFXN1, ZP3, PDE4D, TPRG1, CLHC1, DAB2IP, SUPT7L, KMT5C, DEDD, DSC1, GSN, SUPT16H, EEF1A1, TMC1, RACK1, ANP32E, NUP205, RPA2, PHF5A, PCID2, RASSF10, NEFH, GTPBP10, MCC,
TIAL1, GCNT2, ANG, ATP2A2, GFM2, DENND2B, PER2, CNN3, CPNE2, CRYAB, TMCC2, ZNF675, COX16, MUS81, KLHL7, UGT1A6, VCPIP1, HAX1, ETV1, CENPP, ZDHHC5, TMEM87A, CCNT1, IL24, UQCC1,
MPRIP, SNAI2, NCS1, CALM2, UQCRC2, FLI1, PPP2R3C, N4BP1, KRT75, U2SURP, ETV4, ASB2, VPS52, WASF1, UBLCP1, ARMH4, METTL15, PDPN, FOXP1, SAMD9, ALKBH8, SUN1, PQBP1, CACNB4, QTRT2,
COQ4, KNL1, NFE2L2, NCF4, POLR2K, ZNF687, FAM168A, ZNF613, TRAPPC8, ZMAT5, TRAPPC13, DYNLRB1, ABCA13, TRAF3IP2, CAPN2, MRPS22, EPHB6, NEMF, TIA1, GRHL3, ARHGDIB, CSMD3, YJU2, MRPS33, EPB41L1,
TOGARAM2, WRAP53, ELF3, HSPB3, CTXN3, ITPRIP, DKK1, RAB20, BRCA1, UBR1, TUT1, FAM227A, ZNF512, TMCC1, DDX39B, ECT2, LNX1, CEP57, LARP7, CAPRIN1, FRAS1, KIAA0586, WSB2, SLC1A3, EIF1AD,
SAP30BP, NUP107, PNISR, NTRK2, NACA, ING4, PSMB5, VANGL2, PTGER4, SLCO1B3, CACYBP, CDK12, NUP35, SLC60A1, ZNF823, TUBB2A, SPIDR, IER3, WTAP, ZNF140, TJP2, TMBIM6, WDR46, SPRY4, PSMA3,
ZFP64, ZNF763, ENSA, VEZT, DNAH5, GET3, OS9
